PMC5312331-oncotarget-07-59556-s004.xlsx-HPR-Tumor Vs Normal down-Unnamed 19
Homo sapiens, Enrichr library Rummagene signatures

Study: PMC5312331
Set type: gene sets mined from supplementary tables of open-access papers
Resource: https://rummagene.com/

Labelled down (91):
SLC25A4, PKIA, RABL2B, SNX10, CD59, TYROBP, LDB2, AP1S2, SCAI, MRC2, TBC1D14, EOGT, USP47, CREB5, STX3, LMNTD2, RABL2A, SLC29A2, TRIM2, EIF4E3, IL15RA, SPRYD7, CASP12, ZSCAN2, UACA,
CCDC50, THSD4, RAB11A, CEP57, NEDD4L, PEAK1, PCSK5, SMAD9, IL17D, ABHD5, RORA, ESRP2, MCF2L, MAFK, NSMCE1, SYNPO2, SEMA6D, SLC15A3, TMED7-TICAM2, RPL21, HOXA1, LAMTOR3, DENND3, RUNX1T1, ARHGAP23,
PTPRN2, LST1, ATP7B, GUCY1A1, SHC3, RASSF8, KMT2C, PAPSS1, FGFR1OP2, PEBP4, IRAK3, PDCD6IP, PRKCE, PTPRG, PTPN21, WWC2, LHFPL3, LONP2, SKA2, HOXA5, MAPRE2, SDCCAG8, ZEB2, EPB41L4A, SLC24A4,
TRAF3IP2, LMF1, WDR81, TMED7, PSMD14, PDE1C, HEBP1, ADARB1, CNN3, SETD7, TM6SF1, TLDC2, HHIP, IPO5, NR4A1, S1PR1
